# response to starvation

Organism: Gallus gallus
Source: Gene Ontology annotations
Aspect: biological process
Evidence codes: IBA biological aspect of ancestor; IDA direct assay; IEA electronic annotation

Any process that results in a change in state or activity of a cell or an organism (in terms of movement, secretion, enzyme production, gene expression, etc.) as a result of a starvation stimulus, deprivation of nourishment.

Genes annotated directly (2):
- PCK1 (phosphoenolpyruvate carboxykinase 1): involved in, IDA PMID:2918403; IBA; IEA
- PCK2 (phosphoenolpyruvate carboxykinase 2, mitochondrial): involved in, IDA PMID:2918403; IEA; IBA

Genes annotated directly: involved in, IEA (9):
- A0A8V0YNK0
- FOXK1 (forkhead box K1)
- FOXK2 (forkhead box K2)
- GCGR (glucagon receptor)
- LRP11 (LDL receptor related protein 11)
- PDK4 (pyruvate dehydrogenase kinase 4)
- TBC1D5 (TBC1 domain family member 5)
- TRIM32 (tripartite motif containing 32)
- YARS (tyrosyl-tRNA synthetase)

Genes annotated directly: involved in, IBA (6):
ULK3 ULK1 GIP ULK2 HCRT BCAS3

Further genes annotated to more specific terms (98):
- A0A8V1AFM6
- ALB (albumin)
- ASNS (asparagine synthetase (glutamine-hydrolyzing))
- ATF2 (activating transcription factor 2)
- ATF4 (activating transcription factor 4)
- ATG14 (autophagy related 14)
- ATG7 (autophagy related 7)
- ATXN3 (ataxin 3)
- AXIN1 (axin 1)
- BECN1 (beclin 1)
- BHLHA15 (basic helix-loop-helix family member a15)
- BMPR2 (bone morphogenetic protein receptor type 2)
- BMT2 (base methyltransferase of 25S rRNA 2 homolog)
- CARTPT (CART prepropeptide)
- CLEC16A (C-type lectin domain family 16 member A)
- DEPDC5 (DEP domain containing 5)
- EIF2AK1 (eukaryotic translation initiation factor 2 alpha kinase 1)
- EIF2AK2 (eukaryotic translation initiation factor 2 alpha kinase 2)
- EIF2AK3 (eukaryotic translation initiation factor 2 alpha kinase 3)
- EIF2AK4 (eukaryotic translation initiation factor 2 alpha kinase 4)
- EIF2S1 (eukaryotic translation initiation factor 2 subunit alpha)
- ELAPOR1 (endosome-lysosome associated apoptosis and autophagy regulator 1)
- FAS (Fas cell surface death receptor)
- FLCN (folliculin)
- FOXO1 (forkhead box O1)
- GABARAPL2 (GABA type A receptor associated protein like 2)
- GATSL3 (GATS protein like 3)
- GCN1 (GCN1, eIF2 alpha kinase activator homolog)
- GPR155 (G protein-coupled receptor 155)
- HSPA5 (heat shock 70kDa protein 5 (glucose-regulated protein, 78kDa))
- IMPACT (impact RWD domain protein)
- INHBB (inhibin beta B subunit)
- ITFG2 (integrin alpha FG-GAP repeat containing 2)
- JMY (junction mediating and regulatory protein, p53 cofactor)
- KICS2 (KICSTOR subunit 2)
- KLF10 (Kruppel-like factor 10)
- KPTN (kaptin, actin binding protein)
- KRT40 (keratin 40)
- LAMP2 (lysosomal associated membrane protein 2)
- LARP1 (La ribonucleoprotein domain family member 1)
- LARS (leucyl-tRNA synthetase)
- LOC100859819 (cocaine- and amphetamine-regulated transcript protein-like)
- LRRK2 (leucine rich repeat kinase 2)
- MAP1LC3B (microtubule associated protein 1 light chain 3 beta)
- MAP3K5 (mitogen-activated protein kinase kinase kinase 5)
- MAPK3 (mitogen-activated protein kinase 3)
- MCU (mitochondrial calcium uniporter)
- MIOS (meiosis regulator for oocyte development)
- MTOR (mechanistic target of rapamycin)
- MYBBP1A (MYB binding protein 1a)
- NFE2L2 (nuclear factor, erythroid 2 like 2)
- NPRL3 (NPR3 like, GATOR1 complex subunit)
- NUAK2 (NUAK family kinase 2)
- PAK1 (p21 (RAC1) activated kinase 1)
- PAK2 (p21 (RAC1) activated kinase 2)
- PAK3 (p21 (RAC1) activated kinase 3)
- PAK4 (p21 (RAC1) activated kinase 4)
- PAK6 (p21 (RAC1) activated kinase 6)
- PCSK9 (proprotein convertase subtilisin/kexin type 9)
- PIK3R4 (phosphoinositide-3-kinase regulatory subunit 4)
- PLIN2 (perilipin 2)
- PPARA (peroxisome proliferator activated receptor alpha)
- PRKAA2 (protein kinase AMP-activated catalytic subunit alpha 2)
- PRKAG1 (protein kinase AMP-activated non-catalytic subunit gamma 1)
- PRKAG2 (protein kinase AMP-activated non-catalytic subunit gamma 2)
- PRKD1 (protein kinase D1)
- RIPOR1 (RHO family interacting cell polarization regulator 1)
- RNF152 (ring finger protein 152)
- RPTOR (regulatory associated protein of MTOR complex 1)
- RRAGC (Ras related GTP binding C)
- RRAGD (Ras-related GTP binding D)
- SEH1L (SEH1 like nucleoporin)
- SESN1 (sestrin 1)
- SESN2 (sestrin 2)
- SESN3 (sestrin 3)
- SESN4 (sestrin 4)
- SFRP1 (secreted frizzled related protein 1)
- SIRT1 (sirtuin 1)
- SMDT1 (single-pass membrane protein with aspartate rich tail 1)
- SREBF1 (sterol regulatory element binding transcription factor 1)
- SREBF2 (sterol regulatory element binding transcription factor 2)
- STK11 (serine/threonine kinase 11)
- STK24 (serine/threonine kinase 24)
- STK26 (serine/threonine protein kinase 26)
- SZT2 (seizure threshold 2 homolog (mouse))
- TBC1D7 (TBC1 domain family member 7)
- TBL2 (transducin (beta)-like 2)
- TFEB (transcription factor EB)
- TSC2 (tuberous sclerosis 2)
- VPS41 (VPS41 subunit of HOPS complex)
- WDR24 (WD repeat domain 24)
- WDR45B (WD repeat domain 45B)
- WDR59 (WD repeat domain 59)
- WIPI2 (WD repeat domain, phosphoinositide interacting 2)
- YWHAG (tyrosine 3-monooxygenase/tryptophan 5-monooxygenase activation protein gamma)
- YWHAZ (tyrosine 3-monooxygenase/tryptophan 5-monooxygenase activation protein zeta)
- ZC3H12A (zinc finger CCCH-type containing 12A)
- ZFYVE1 (zinc finger FYVE-type containing 1)

Identifier: GO:0042594
Parent terms: is a response to stress; is a response to nutrient levels
Child terms with annotated genes: cellular response to starvation (100); response to metal ion starvation (1); response to amino acid starvation (39)
